# regulation of meiosis I spindle assembly checkpoint

Organism: Schizosaccharomyces pombe
Source: Gene Ontology annotations
Aspect: biological process
Evidence codes: ISS sequence or structural similarity

Any process that modulates the frequency, rate or extent of the meiosis I spindle assembly checkpoint.

Genes annotated directly (1):
- sos7 (protein sos7): involved in, ISS

Identifier: GO:1905325
Parent terms: is a regulation of meiosis I; is a regulation of spindle checkpoint; is a regulation of metaphase/anaphase transition of meiotic cell cycle
Regulates: regulates meiosis I spindle assembly checkpoint signaling
